# PMC2773299__F2

Organism: Homo sapiens
Source: Harmonizome dataset PFOCR Pathway Figure Associations 2023
Set type: pathway

Schematic representations of the activated RAS-MAPK, RASSF1A/NORE1A, and Dab2IP/ASK1 pathways, iNOS signalling, and FOXM1-related pathways involved in the dysregulation of cell growth and apoptosis in HCC (Pathway Figure Optical Character Recognition, )

Genes (14):
- AURKA (aurora kinase A)
- CDC25B (cell division cycle 25B)
- CDC37 (cell division cycle 37, HSP90 cochaperone)
- DAB2 (DAB adaptor protein 2)
- DAB2IP (DAB2 interacting protein)
- DUSP1 (dual specificity phosphatase 1)
- EPO (erythropoietin)
- FOXM1 (forkhead box M1)
- GLI1 (GLI family zinc finger 1)
- MST1 (macrophage stimulating 1)
- NEK2 (NIMA related kinase 2)
- RAF1 (Raf-1 proto-oncogene, serine/threonine kinase)
- SKP2 (S-phase kinase associated protein 2)
- XIAP (X-linked inhibitor of apoptosis)

Study: PMC2773299
Link: https://pfocr.wikipathways.org/figures/PMC2773299__F2.html
